Set: cdo1
Organism: Homo sapiens
Source: Harmonizome dataset GeneRIF Biological Term Annotations
Set type: biological term
Association: gene-biological term associations from literature-supported statements describing functions of genes
Measurement: association by literature curation
cysteine dioxygenase type 1.  (NCBI Entrez Gene Database, 1036)

Genes (7):
CDO1, DNM3, HOXA9, TAC1, TGFB1, ZNF331, ZSCAN18
